# cellular response to low-density lipoprotein particle stimulus (GO:0071404)

Organism: Mus musculus
Source: miEAA, GO Annotations indirect mature

microRNAs (35):
- mmu-miR-3085-3p
- mmu-miR-3064-5p
- mmu-miR-1896
- mmu-miR-124-3p
- mmu-miR-27b-3p
- mmu-miR-340-5p
- mmu-miR-223-3p
- mmu-miR-712-5p
- mmu-miR-298-5p
- mmu-miR-136-5p
- mmu-miR-27a-3p
- mmu-miR-26a-5p
- mmu-miR-205-5p
- mmu-miR-1941-5p
- mmu-miR-3090-3p
- mmu-miR-301a-3p
- mmu-miR-20b-5p
- mmu-miR-146a-5p
- mmu-miR-326-3p
- mmu-miR-92a-3p
- mmu-miR-149-5p
- mmu-miR-362-5p
- mmu-miR-330-5p
- mmu-miR-345-3p
- mmu-miR-29a-3p
- mmu-miR-17-5p
- mmu-miR-24-3p
- mmu-miR-541-5p
- mmu-miR-301b-3p
- mmu-miR-19b-3p
- mmu-miR-3106-5p
- mmu-miR-709
- mmu-miR-201-5p
- mmu-miR-9-5p
- mmu-miR-106a-5p
